Organism: Candida albicans SC5314
Source: Gene Ontology annotations
Aspect: biological process
Evidence codes: IEA electronic annotation

Genes annotated directly (1):
- ERG7 (lanosterol synthase): acts upstream of or within, IEA

GO term: triterpenoid biosynthetic process
The chemical reactions and pathways resulting in the formation of triterpenoid compounds, terpenoids with six isoprene units.
Identifier: GO:0016104
Synonyms: triterpenoid anabolism; triterpenoid biosynthesis; triterpenoid formation; triterpenoid synthesis
Parent terms: is a triterpenoid metabolic process; is a terpenoid biosynthetic process
